Organism: Mus musculus
Source: miEAA, miRWalk GO mature

microRNAs (5):
- mmu-miR-297a-5p
- mmu-miR-34b-5p
- mmu-miR-425-5p
- mmu-miR-503-5p
- mmu-miR-7b-5p

microRNA set: GO0042699 follicle stimulating hormone signaling pathway
